Disease: hereditary spastic paraplegia 93
Species: Xenopus tropicalis
Database: Alliance of Genome Resources disease annotations
Description: A hereditary spastic paraplegia that has material basis in homozygous or compound heterozygous mutation in the NFU1 gene on chromosome 2p13.
Identifier: DOID:0070645
Synonyms: autosomal recessive spastic paraplegia 93; SPG93
Parent terms: is a autosomal recessive disease; is a hereditary spastic paraplegia
Evidence codes: IEA electronic annotation

Associated genes (1):
- nfu1 (NFU1 iron-sulfur cluster scaffold): implicated via orthology, IEA based on NFU1 (Hsa)
